Compound: SALINAZID
Species: Homo sapiens
Database: DGIdb

Targets (4):
- AR (androgen receptor): DTC
- PPARD (peroxisome proliferator activated receptor delta): DTC
- BAZ2B (bromodomain adjacent to zinc finger domain 2B): DTC
- KDM4A (lysine demethylase 4A): DTC
